Triangular tibia
Homo sapiens, Human Phenotype Ontology gene annotations

A short, dysplastic tibia with a triangular shape. Instead of the normal shaft configuration of the tibia, the tibia forms a triangle with the longest side corresponding to the proximal-distal dimension, and the apex of the triangle directed laterally.

Identifier: HP:0031260
Parent terms: is a Abnormal tibia morphology

Genes with this phenotype in their diseases (1):
- EN1 (engrailed homeobox 1): ENDOVE SYNDROME, LIMB-BRAIN TYPE (OMIM:619218, 1/1)
